Gene set: abnormal lymph organ size
Species: Mus musculus (genes given as human orthologs)
Database: Harmonizome dataset MPO Gene-Phenotype Associations
Description: change in the normal size of lymphatic tissues (Mammalian Phenotype Ontology, MP_0002221)
Link: http://www.informatics.jax.org/searches/Phat.cgi?id=MP:0002221
Set type: phenotype
Association: gene-phenotype associations from phenotyping studies of knockout mice
Measurement: association by various assays depending on phenotype

Genes (657):
MXI1, CHD2, DEDD, GPI, SGSH, PIKFYVE, E2F2, CYCS, TNS2, DNASE1, SERPINC1, PARL, FCGR2B, PRKAG1, RUNX2, NPM1, JAK2, NLRP3, SIRT1, LIG4, HTRA2, E2F1, REV1, MYB, IL10,
JAK1, NFE2, KMT2E, NPY1R, CSF1R, PIK3AP1, PLXND1, REL, XRCC5, STIM1, TRAF2, RIPPLY3, MEFV, CDKN2A, SMURF2, SAMD9L, RIGI, ZFPM1, MSI2, DNAI1, ZBTB46, DNAH11, COMMD3-BMI1, PTTG1, BNIP3L,
PITX2, IL10RB, XRCC6, NFKB2, PNP, SHARPIN, POU2AF1, LCK, TOP3B, RRM2B, ALOX5, ALPL, NRAS, SOS1, E2F4, RAF1, VHL, CORO1A, IL15, TACC3, PTCRA, BRCA2, AZGP1, PTPRCAP, CDKN2C,
SCG5, HLA-DQA1, JARID2, PSTPIP2, IRF2, RNF128, SNAI2, MFGE8, MSMB, DNASE2, ATM, GON4L, KAT6A, NCAPH2, SNORD50B, FAS, SASH3, KLF13, SLC22A6, DBNL, ICOS, PFDN1, SIRT6, GSTZ1, TWSG1,
UNC93B1, ITGAL, MARVELD2, SMAP1, CTC1, ELAVL1, TSPAN33, HK1, KCNN4, CTSD, CEBPA, DEF6, CIROZ, NKX2-5, ASXL1, DCLRE1C, ZDHHC13, HR, PLCG2, TNFRSF8, RHOH, CEP290, GPX7, ARHGEF1, LRP2,
BCL2, GPR83, ABL1, BCL6, CD2AP, CYP27B1, PPP3CB, MARK2, UROS, RAG2, NFE2L2, IL7, OCA2, FBLN1, TLR8, WAS, PIK3CG, CDKN1B, BCO2, ADRM1, SPPL2A, TLR4, TNS3, NHEJ1, EGR1,
NCOA3, RECQL4, TET2, IL15RA, PDCD1LG2, PTPN6, GRB14, SOCS3, LEPR, IFNG, CCND3, FLT3LG, CD72, IL2RG, POLM, BCL11B, NEDD9, CBL, GIT2, SPINK1, RASSF2, LTBP4, TAL1, KIFAP3, PRKCD,
PRKAA1, TPO, PRDX2, PTPRC, SIAE, ULK1, NFATC3, FGF23, BOK, ERCC1, PIP, FADS2, SIT1, NLRP12, SLC20A1, TPP2, ACVR2B, KRT8, ARID5B, B4GALT1, NDST1, LAT, IKBKG, SOCS1, CEBPB,
BCL2L11, PKP3, LMNA, SH3BP2, UNG, BCL3, PLA2G15, BAX, CD40LG, HAX1, BUB1B, ING2, TP53BP1, EWSR1, SOAT1, GABPA, ARAF, EEF1A2, NCKAP1L, CARD11, ERAP1, PFKM, KLRK1, GPR132, CACNB4,
IL34, CCNB2, SH2B3, PTPN11, KL, TGFBI, GBA1, MST1R, PCLAF, ADD2, MYC, MGAT2, INPP5D, BRAF, NFAT5, CYP11B2, CXCR4, CHD7, MTOR, DIDO1, SERPINI2, PLCD1, CUX1, CACNA2D2, TBC1D32,
LHCGR, TDP2, TBX1, PRKDC, CTSA, CXCR2, ZEB1, EFEMP1, PPIA, MCM4, PGM3, RASGRP1, F9, TERT, IGKC, SLC7A7, RORC, LAT2, FOXP3, SPI1, DKC1, TNFSF15, CCR7, MDM2, ZBTB1,
KISS1R, TK1, EPB41, IKZF1, FOXO3, IGHM, DNMT3B, TCF3, CBFB, PAPPA2, PIK3C2A, SPTB, STK11, ITFG2, CCRL2, ZFP36, ALOX15, ANK1, FXR1, BAG3, ARHGAP1, APEX2, RAG1, DOCK2, IKZF3,
PURA, PPT2, LTA, CLEC10A, TREX1, MIR451A, CISH, SATB1, ESR1, PTGS2, GLRA1, SMAD7, HOXB9, CBFA2T3, FUS, CFC1, AFF1, SLC4A1, SRPX, FLI1, ITGB3, PELI1, NR1H4, TCF7, HCST,
SLC29A3, TANK, CSF2, MERTK, CDK6, PKLR, FEN1, BMF, ICOSLG, KMT2A, SAC3D1, NFATC2, TRAF6, CD3E, TGFB1, RRAS2, SLC35C1, SMAD3, EPB42, ZAP70, KDM8, CSF1, WHRN, VDR, C4A,
POLE, STK4, CYS1, PRKG1, XRCC4, HELLS, NFKB1, ELMOD1, NCOR2, IL12RB2, FOXN1, IL31RA, PDCD1, TP63, LTBR, PCSK5, BSCL2, IL7R, NDFIP1, EPGN, KIT, BMAL1, BCL11A, NOTCH3, TINF2,
CIDEB, INVS, NBEAL2, IL2RB, FPR2, SLC4A4, GSTK1, COL10A1, ADAMTS6, ZIC3, TWIST2, IL2RA, BAG4, SKIL, TP53, CRIP3, LDHA, SELENBP1, PAWR, CDKN2B, HYDIN, ABCC4, CITED2, TBK1, ESR2,
GADD45A, BAD, AIF1, MAP3K14, IL2, VEGFA, CD28, TNFRSF10A, GALNT1, CDKN1A, TNF, CTSV, RELB, GADD45B, CD200, AIRE, TNFRSF25, CFTR, PCMT1, TOM1L2, ACKR4, CACYBP, GLMP, PDPK1, TOMM5,
NPR2, NEU1, EXOC6, TNFRSF13B, TBATA, LCN2, TNFSF13B, SP4, CYTIP, IGFBP2, KLF3, HOXB4, DHRS7B, KLHL6, GATA1, TTC7A, DTX1, STUB1, ARHGAP5, NKX2-3, SP3, FGF7, PKHD1, DUSP6, ERCC5,
HOXA9, CARM1, PTPN2, FGF10, ARID4A, EPAS1, TPI1, RAD50, ALDH1A2, AKAP13, PRKCH, FECH, MXRA7, MDC1, KITLG, NPC1, IFNGR1, ASB1, HPRT1, SCARF1, TBXA2R, DCK, PPM1D, CTSG, RASA3,
EDNRA, FASLG, SMPD1, KDELR1, LYZ, MTSS1, NOTCH1, BST2, DAD1, CTLA4, GLB1, RASSF5, TBC1D4, MPIG6B, CCDC39, PRDX1, RPL27A, SPIC, SLC46A2, FOXC2, ATMIN, LIG1, MIR144, SGPL1, FLT3,
SLC11A2, TRAF3IP2, HAVCR1, APOE, PCSK1, RPL22, MC2R, EPO, BIN3, PTGS1, WIPF1, DCC, LCP2, HOXA1, LYN, JAK3, ITGAD, AMER1, CD3G, BHLHE40, TCF12, ERCC2, CYP1A1, PPP1R15A, EPOR,
ZC3H12A, PIK3CD, SNORD50A, KCNE2, TNFRSF11A, GPC3, JMJD6, ITGA2B, LAG3, CARMIL2, CYLD, OTUD7B, RUNX1, SLC40A1, IL6ST, RAPGEF6, NCOR1, PTP4A2, ETS1, FIG4, NODAL, TIPE2, ZMPSTE24, KLF1, GFI1,
PTEN, LRFN2, FNIP1, FES, IGF2BP1, CACNA1A, AHSP, DRD2, MAVS, TRAF3, HSH2D, NLK, CBX4, ING1, FLVCR1, SELL, DAB1, CD47, CEBPE, TNFSF11, RORA, TMPRSS6, PREP, LTB, MTUS1,
TRIM21, LBR, TCIRG1, BTK, PHC1, GHR, RC3H1, HHIP, AHR, DAW1, VAV1, B3GNT5, POLD1, MUC2, PTPN22, SNX27, CCNE1, ODAD3, TRAT1, RHBDF1, HMGA1, IRF8, TNFAIP3, AP2B1, STK36,
CD247, UNC13D, LIPA, TNIP1, PSAP, TNFSF12, SLC37A4, ERRFI1, HMOX1, TNFSF10, EGLN1, USP21, IRF4, IGLL1, ADH5, PLG, ITGB2, MPL, FOS, STEAP3, PKNOX1, CREBBP, PSIP1, MYBL1, NBN,
ATP4A, NFKBIA, SLC19A1, FSHR, BIRC3, MAN2A1, ODAD2, DIAPH1, NFKBIZ, NLRC5, ABCA1, RNASEL, AGPAT2, FZD9, PPP5C, ELF4, GIMAP1-GIMAP5, BACH2, LGMN, SPTA1, PICALM, SLC14A1, BLNK, WWOX, CCR2,
GNAS, PTCH2, ABCC10, MCM2, SMG1, ATR, SIPA1
